Organism: Mus musculus
Source: CellMarker 2.0
Tissue: Brain
Condition: normal

Marker genes (5):
- Mog (myelin oligodendrocyte glycoprotein): experiment (PMID 32866962)
- Mbp (myelin basic protein): experiment (PMID 32866962)
- Prg2 (proteoglycan 2, bone marrow): reported as MBP; experiment (PMID 33243861)
- Plp1 (proteolipid protein (myelin) 1): experiment (PMID 32866962)
- Mag (myelin-associated glycoprotein): experiment (PMID 32866962)

Cell type: Myelinating oligodendrocyte, Brain
Papers: Neurotoxic microglia promote TDP-43 proteinopathy in progranulin deficiency. Nature 2020 (PMID 32866962) | In vivo Perturb-Seq reveals neuronal and glial abnormalities associated with autism risk genes. Science (New York, N.Y.) 2020 (PMID 33243861)
